Mammarenavirus guanaritoense: curated Gene Ontology annotations
Source: UniProt-GOA
Evidence codes: EXP inferred from experiment; IPI physical interaction; ISS sequence or structural similarity

RNA-templated viral transcription (biological process, GO:0039696)
- L (RNA-directed RNA polymerase L): involved in, ISS
- N (Nucleoprotein): involved in, ISS

negative stranded viral RNA replication (biological process, GO:0039689)
- L: involved in, ISS
- N: involved in, ISS

symbiont-mediated suppression of host cytoplasmic pattern recognition receptor signaling pathway via inhibition of RIG-I activity (biological process, GO:0039540)
- Z (RING finger protein Z): involved in, EXP PMID:20007272

protein binding (molecular function, GO:0005515)
- Z: enables, IPI with UniProtKB:O95786 PMID:20007272
